message
Homo sapiens, Harmonizome dataset GeneRIF Biological Term Annotations

Set type: biological term
Association: gene-biological term associations from literature-supported statements describing functions of genes
Measurement: association by literature curation

Genes (45):
ANG, ATF6, ATR, BIRC2, CASP1, CD36, CD38, CDK1, CDKN1A, CTNND1, CTSB, CTSE, CXCL8, DDB2, DEK, ELAVL1, ELN, F11, FGF7, FOXP3, FXN, GDF15, GRIN1, GRIN2A, GRIN2B,
IKZF2, IL7R, INS, ITGAM, LGALS3, MEFV, NEWENTRY, NFKB1, NQO2, PINK1, PTGER3, SLC23A1, SMPD2, SMPD3, SMPD4, SPAG11B, TLR2, TLR3, VTRNA2-1, WT1
